Organism: Danio rerio
Source: FishEnrichr library Anatomy GeneRIF Predicted zscore
Set type: genes predicted for the term from their co-expression with genes already linked to it

Genes (29):
wnt5b, crabp2a, col4a6, notch3, cdon, fbn3, lamb1a, myh10, boc, angptl2b, meis1b, gli1, mdka, mmp15b, kdm6ba, foxc1a, fgfr2, hmcn2, yap1, gli2a, lama5, frem1b, epha4a, gli2b, lrp5,
net1, cdh2, ptch2, zeb1b

Gene list: multi-tissue structure
